GO term: nucleotide metabolic process
Species: Sus scrofa
Database: Gene Ontology annotations
Description: The chemical reactions and pathways involving a nucleotide, a nucleoside that is esterified with (ortho)phosphate or an oligophosphate at any hydroxyl group on the glycose moiety; may be mono-, di- or triphosphate; this definition includes cyclic nucleotides (nucleoside cyclic phosphates).
Identifier: GO:0009117
Synonyms: nucleotide metabolism
Parent terms: is a nucleoside phosphate metabolic process
Child terms with annotated genes: purine nucleotide metabolic process (230); pyrimidine nucleotide metabolic process (41); nucleotide biosynthetic process (147); nucleotide catabolic process (74); cyclic nucleotide metabolic process (34); ribonucleotide metabolic process (186); 2'-deoxyribonucleotide metabolic process (31); diadenosine polyphosphate metabolic process (3); nicotinamide nucleotide metabolic process (86); flavin adenine dinucleotide metabolic process (2)
Aspect: biological process
Evidence codes: IEA electronic annotation

Genes annotated directly: involved in, IEA (5):
- GMPR (guanosine monophosphate reductase)
- GMPR2 (guanosine monophosphate reductase 2)
- NME6 (NME/NM23 nucleoside diphosphate kinase 6)
- NT5C1A (5'-nucleotidase, cytosolic IA)
- NT5C1B (5'-nucleotidase, cytosolic IB)

Further genes annotated to more specific terms (263):
CMPK2, IDH1, ATP6V1A, AK5, IDO2, UPP2, PDE4A, ATP5PB, BPGM, NUDT15, ABCC6, LOC100519871, GAPDHS, ENO1, ASPDH, A0A8W4F7J4, GUCY1B1, A0A287B063, DTYMK, DPYS, PPAT, ADCY5, ADCY8, ADCY4, ENO4,
LDHC, ALDOA, ATP5PD, NME4, DGUOK, PKM, MDH2, QPRT, ALDH1L1, K7GS22, NME1, NMNAT1, NADK2, SAMHD1, ATP5PF, GOT1, ATP5MC2, A0A8W4F7B9, GUCY1A1, NAMPT, NMRK2, AFMID, A0A8W4FIE7, SULT1C3, A0A287AZQ6,
NME7, PRPS2, SLC4A7, SLC25A51, KMO, NPR2, NT5DC4, A0A8W4FHQ9, ENO3, CNP, GUCY2D, ADCY3, PGAM2, PRPSAP1, GDA, ATP8, A0A8D0YTI3, AMPD2, RBKS, TGFB1, TPI1, NMNAT2, ATP6, ADSL, HSPA8,
CDA, ENPP3, GAPDH, HK1, NAXE, UCK1, NADSYN1, A0A8W4FKI6, AMPD3, RHOA, XDH, PDE9A, NUDT18, PDE2A, ADCY6, HPRT1, TK2, HAAO, NAPRT, SLC25A12, KYNU, URAD, DCTPP1, PARG, NMNAT3,
GPI, PFKM, CMPK1, RPIA, SULT2B1, PGLS, NNMT, IMPDH2, DNPH1, ATIC, RAN, A0A8W4FN03, PRPSAP2, ENTPD1, PFKL, UCKL1, ADCY9, ADCY10, NT5E, PRPS1, SHPK, CTPS1, ITPA, NPR1, ATP5MG,
DCTD, AK1, NUDT4, IMPDH1, NPPA, MDH1B, TK1, NME2, SARM1, HKDC1, A0A4X1VAU5, GUK1, IDO1, VCP, GPD2, NT5C, HK3, LOC100625149, NAXD, NADK, GUCY2C, NUDT12, A0A287BQK5, F1SMF9, AMPD1,
A0A287A2B0, ME1, A0A287ANB6, IDH2, ATP5ME, TALDO1, SLC25A22, NOCT, AK2, ATP5MC3, RFK, PARP14, NME9, ATP5F1B, MDH1, ATP5F1A, ATP5F1D, GUCY1A2, ENO2, ALDH1L2, ADSS1, NME5, APRT, HK2, PFKP,
ADSS2, UCK2, DHODH, F1RUK3, A0A8D0RAI5, ATP5MC1, SULT1E1, PDE8A, GARS1, ADCY1, DUT, PAPSS1, A0A287BN31, ENPP1, RAB23, STOML2, TYMS, ALDOB, NT5M, COX11, A0A287BQC1, NPPB, NNT, PDE4D, LOC100737927,
SLC4A4, NPPC, GART, CDADC1, PAPSS2, ATP5PO, RRM1, ATP1B1, PARP1, A0A5G2QF48, PDE4B, FLAD1, SULT1C4, A0A287BMJ3, G6PD, ADCY7, PGK2, ADCY2, PGD, CLPX, MIMS2, FMO2, PGAM1, ADK, PGK1,
ATP6V1B2, ALDOC, HINT1, ENTPD4, H6PD, GOT2, EEF1D, SULT1B1, CTNS, PDE4C, PAICS, UMPS, A0A8W4FHF6, CTPS2, NUDT17, PKLR, NME3, ENTPD7, PDE8B, EPHA2, UPP1, NUDT2, ADPGK, DPYD, GMPS,
UCP2, LRRK2, ENTPD6, SLC25A13, RPE, PFKFB2, PC, NT5C2, ACO1, CAD, ATP5F1C, ADA, AK3
